muscular septum morphogenesis
Homo sapiens, Gene Ontology annotations

The process in which the muscular septum is generated and organized. The muscular septum is the lower part of the ventricular septum.

Identifier: GO:0003150
Parent terms: is a muscle tissue morphogenesis; part of ventricular septum morphogenesis
Aspect: biological process
Evidence codes: IEA electronic annotation; ISS sequence or structural similarity

Genes annotated directly (2):
- HEY2 (hes related family bHLH transcription factor with YRPW motif 2): involved in, ISS; IEA
- TGFBR3 (transforming growth factor beta receptor 3): involved in, ISS

Shown not to apply (1):
- BMP4 (bone morphogenetic protein 4): involved in, ISS
